Disease: Aplasia/Hypoplasia of the iris
Species: Homo sapiens
Database: DisGeNET, all sources
UMLS: C4024748
Class: Anatomical Abnormality

Score 0.1 to 0.3 (52):
BDNF BRCA1 BRCA2 ELN ERCC4 FANCA FANCC FANCD2 FANCE FANCB FANCF FANCG FOXC1 FOXE3 GTF2I LIMK1 NDP PAX6 PITX2 RAD51 RAD51C RFC2 CLIP2 WT1 XRCC2
BAZ1B GTF2IRD1 MAD2L2 RPGRIP1L TBL2 B9D1 UBE2T WDPCP TMEM216 MKS1 FANCL RFWD3 CEP55 FANCI RPGRIP1 CC2D2A FANCM TMEM231 PALB2 CSPP1 TCTN2 CEP290 B9D2 BRIP1 TMEM107
SLX4 TMEM67
